Organism: Homo sapiens
Source: ChEA3 tissue library, muscle
Content: genes co-expressed with the factor in samples of this tissue

Co-expressed genes (300):
TNFAIP3 IRAK3 RELB GPR84 SBNO2 ADAMTS4 GLIS3 NABP1 NAMPT TNFAIP2 NFKBIA RP11-925D8.3 BCL3 MTND5P32 MTCYBP23 AQP9 NFKB2 RP11-470B22.1 MTCO2P5 PROK2 MTCO3P23 MTND3P12 CRISPLD2 RBMS1P1 TNFSF8
CCNG1P1 CLEC5A MXD1 GK CTD-2036J7.1 IL1RN PHLDB2 SELE MAP3K8 BCL2A1 ADGRE1 RP1-179N16.3 FDPSP3 RP11-274J7.3 ADAM8 CLEC4D ACOD1 PIM1 CTC-312O10.2 FOSL2 CTC-527H23.1 RP11-486B10.4 LCP2 SLAMF1 CEACAM3
EIF4EP1 FGR MTND4LP12 RP11-712L6.8 SIGLEC5 SPATA20P1 MTND6P15 PLEK AC008984.7 LIPN NFKBIE SLED1 VMP1 PTTG1P1 MTCO3P5 FPR2 ABC7-481722F1.1 MTND4P22 CD44 NLRP3 IL4R MTND5P24 SAMSN1 IRF1 SPATA13
TLR1 CXCL2 PLSCR2 MTND6P11 C11orf96 TNC ICAM1 NFKBID ARL5AP2 ADGRG3 KLF6 AK3P5 S1PR3 GPR141 BDKRB1 IRAK2 RP11-354B3.1 IL18R1 RP11-114M5.1 RP11-792A8.3 PIK3R5 MGAM SDCBPP1 RP1-261D10.1 MCL1
CTD-3093B17.2 RP11-117N2.2 NCF2 SLC39A14 RNF149 MCTP2 ITGAX TLR2 GCNT7 HCK IL1R1 RNF175 LILRB3 ALOX5 THBS1 FCF1P5 SUSD6 MTND3P9 C5orf58 QRFP RP11-420A21.1 RP11-473O4.1 AC016549.1 SOCS3 MFHAS1
LITAF CCL4 IL18RAP AC005477.1 GCH1 APOBEC3A NINJ1 CDK17 RPS12P24 NFKBIZ BIRC3 HDC PP2D1 RP11-668G10.2 RUBCNL CD55 ADAMTS9 RPS20P31 RP11-3K24.3 CHD1 S100A9 SUMO2P8 VNN2 NOD2 RAD17P2
EOGT IFNK PIK3AP1 ZC3H12A CD83 RP11-753B7.2 PI15 CD300E RP11-3K24.2 CSF3R CASP4 RP1-168P16.3 CD53 TRAF3IP2 XPO6 TMEM165 RASA2 SLA CR1 TLR8 SELL TREM1 OR7E162P RP3-415N12.1 FAM157A
LILRB2 RP11-122C5.2 ETV6 TPRKBP2 LIF DUSP1 RP1-136J15.1 CEBPD FPR1 TRAF3 OSM HK3 TRAF1 BRD7P4 WTAP SLC11A1 GTSF1 GPR132 PTGS2 ZFP36 JAK3 RP1-229K20.9 NR4A2 AMZ2P2 AC079753.4
NDUFB4P11 ZEB2 CCDC71L CYTIP CALCA PTPRC BEST1 RESF1 LRRTM2 CEMIP2 RP11-676B18.2 RP11-182I10.2 LCP1 MTCYBP11 BAZ1A BATF3 RPS20P15 RP11-157L3.11 RP11-2H8.4 ZDHHC4P1 ETS2 MMP19 GOLGA5P1 IL1R2 PGS1
TGIF1 NUP98 RP1-229K20.8 PEBP1P3 MCEMP1 DDX60L OR2B11 SLFNL1 PELI1 ARID5B TNFRSF1B ELL2 NDEL1 SHOC1 GPCPD1 RP11-384A12.1 IL33R MTND5P2 PPP1R15B SHB RP11-801G16.2 VNN3P RFX2 SMG1P3 TRIM25
STAT3 ISG20 RPL21P23 RP11-351O1.4 USP12 BLZF2P RP1-130L23.1 RP5-916O11.3 RP1-229K20.5 EVA1C MMP25 RPS16P5 NEBL NCKAP1L LPP MARK2P8 RPGR NFIL3 CSNK1A1L RP11-74D7.1 ERRFI1 C5AR1 GLULP5 ABCA1 MAPK6P3
CLCF1 FCAR SORL1 SLC2A6 VNN1 RP11-272L13.4 ANKDD1A RP11-468E2.4 HRH1 DENND4A CCL3 HAL STOM PLK3 HCLS1 GPR75 OSMR SLC25A37 TREML5P RP11-8H2.1 IFNGR2 S100A12 TREML4 TBC1D10A AC084290.2

Transcription factor: NFKB1 (nuclear factor kappa B subunit 1)
